# cellular response to vitamin K

Organism: Sus scrofa
Source: Gene Ontology annotations
Aspect: biological process
Evidence codes: IEA electronic annotation

Any process that results in a change in state or activity of a cell (in terms of movement, secretion, enzyme production, gene expression, etc.) as a result of a vitamin K stimulus.

Genes annotated directly (2):
- POSTN (periostin): involved in, IEA
- GAS6 (growth arrest specific 6): involved in, IEA

Identifier: GO:0071307
Parent terms: is a response to vitamin K; is a cellular response to vitamin; is a cellular response to ketone
